Disease: developmental and epileptic encephalopathy 70
Species: Rattus norvegicus
Database: Rat Genome Database disease ontology annotations
Description: A developmental and epileptic encephalopathy characterized by onset in the first months of life of of epileptic spasms or seizures, hypsarrhythmia on EEG, severely delayed psychomotor development with impaired or absent walking and language skills, and moderate to severe intellectual impairment that has material basis in heterozygous mutation in the PHACTR1 gene on chromosome 6p24.1.
Identifier: DOID:0112206
Synonyms: DEE70; early infantile epileptic encephalopathy 70; EIEE70; PHACTR1-related condition
Parent terms: is a early infantile epileptic encephalopathy; is a autosomal dominant disease; is a developmental and epileptic encephalopathy
Evidence codes: ISO sequence orthology

Genes annotated directly (1):
- Phactr1 (phosphatase and actin regulator 1): ISO from OMIM; ISO from ClinVar PMID:25741868
